Disease: syndromic X-linked intellectual disorder Lujan-Fryns-type
Species: Homo sapiens
Database: Rat Genome Database disease ontology annotations
Description: A syndromic X-linked intellectual disability that is characterized by a tall, marfanoid stature, distinct facial dysmorphism and behavioral problems and that has material basis in hemizygous mutation in the MED12 gene on chromosome Xq13. Opitz-Kaveggia syndrome is an allelic disorder with an overlapping phenotype.
Identifier: DOID:0080985
Synonyms: Lujan-Fryns syndrome; Lujan syndrome; Marfanoid habitus, mild general hypotonia, hypernasal voice, normal testicular size, and distinct craniofacial anomalies; MRXSLF; syndromic X-linked intellectual developmental disorder, Lujan-Fryns type; X-Linked Intellectual Deficit with Marfanoid Habitus
Parent terms: is a syndromic X-linked intellectual disability; is a X-linked recessive disease; is a Marfan syndrome; is a Craniofacial Abnormalities
Evidence codes: EXP inferred from experiment; IAGP association of genotype and phenotype

Genes annotated directly (1):
- MED12 (mediator complex subunit 12): EXP from CTD; IAGP from ClinVar; IAGP from OMIM; 5 more
